Transcription factor: ZNF274 (zinc finger protein 274)
Species: Homo sapiens
Database: ChEA3 tissue library, ovary
Content: genes co-expressed with the factor in samples of this tissue

Co-expressed genes (300):
ZNF432 EFTUD2 RP1-217P22.2 TMC2 ZNF841 SYCE2 KRTAP9-6 CCIN GTF2IRD2P1 NDUFB5P1 CCR4 SIRAL2 SLC7A15P VDAC1P8 SLC71A3P ETFBKMT ARL11 AL360294.1 TRIM24 SPATA6L TRIM73 RP11-690C23.5 ZNF329 KIN ZNF551
AC010287.1 RPSAP33 TRPV6 AC066615.1 PRDM8 CTC-479C5.12 CTC-559E9.6 GUSBP5 RIPK1 FAM133DP MPHOSPH9 AC008810.1 AL135745.1 AC004158.1 RP1-296G17.3 RTEL1P1 TRIM39 YBX1P1 TBC1D28 DBF4B STOML1 KRT8P39 PLA2G4C LILRA5 OLFM5P
SPACA7 RP1-309K20.6 OR2G3 AC016142.1 AC104981.1 AL133335.1 PLK4 SLC52A1 ZNF302 RP11-820K3.3 PJVK PSMD10P2 PSMD8P1 RASGRP3 AICDA DHX38 AC108925.1 RP11-567M21.3 CR1 DMRTC1 ATCAY CCNHP1 ZNF180 ZCWPW2 CTD-2554C21.2
RP11-362F19.2 SULT1C5P LINC02898 P2RX4 INSL6 AC006026.1 RP11-10O17.1 GFI1B PANK2 CYP27C1 RP11-449L13.2 HMGB1P8 RPL32P3 CTD-2290C23.1 BICRA AF186192.5 PLD4 STARD5 RP11-164H5.1 ATAT1 LDHAL6FP AC156455.2 SLC7A6OS USP17L7 TRAV8-3
RND1 RP13-104F24.1 LENG9 MARK3 FXYD7 RRN3P3 AC007279.2 EVC2 SUDS3P1 AC010886.2 RP11-115P21.1 ZNF776 ABHD18 MTND2P5 RPS3AP14 OR51V1 RP11-379B18.1 ZNF224 SMAP2 GAD1 RPL7L1P11 RP11-819M15.1 PTGES3L DRC11 ZNF781
AL136097.1 ANKRD13C-DT RP11-1021N1.1 RP11-478C6.1 TUBB8P2 MKRN9P PROX2 IGHVII-53-1 OSBPL9P4 OR2S2 GEMIN6 SMARCE1P3 CEP126 RP11-22C8.1 FAM181B FKBP4P6 RBM22P6 TCTN1 CELF5 RP11-266I3.8 MTND4P21 RBM22P7 OR52A1 RP11-1100L3.4 PLA2G12AP2
ATP5MGP2 ZNF233 ZNF415 ELOCP3 RP11-369K16.1 RP11-443I9.1 CNN3 MTATP6P17 RPL19P1 ZNF536 BTN2A3P RP11-97F8.1 SRSF10P1 MTCYBP24 POLE RP11-747H12.3 CCDC102B AC024082.3 RPL34P27 MTND1P3 OR7E128P ZNF20 GHC-1077H7.2 AC000367.1 CCDC90B
IL27 CCR6 RP11-521C20.1 ZNF814 RP1-315G1.1 GBP1P1 CTD-2501B8.5 RPL7P25 EFHD2 SLC2A7 OR2AG2 TMEM132D RPL7L1P12 ZSCAN5A AFG3L1P RP13-75G22.1 UBE2V1P9 NFKBIB CRYBA4 DRAXINP1 RP11-136I13.1 USP12PY LLPAC-136A2.1 AGGF1P8 TBXA2R
FTH1P3 DZANK1 OLA1P2 AKR1B1P1 CCT7P1 RPL21P135 RTEL1 RP11-632K21.3 RP11-388G3.1 OR8B9P RUFY3 SLN RP11-216N14.7 STARD8 ZNF416 CRIPTO REDIC1 BCL7B RP11-617J18.1 RAPGEF6 RLIMP1 ATP7B CCT3 SPMIP5 RBMS2P1
AC003045.1 TRIM36 TAS2R39 NICN1 RP11-768G7.1 RP11-701P16.3 CTC-250P20.2 AC091493.1 BBIP1 AC007163.1 BCL6 EIF3EP2 XXBAC-BPG32J3.22 ZNF589 UBE2F-SCLY MYF5 SEPTIN10P1 ADH7 MECOM PHACTR3 SBF1P1 CTC-458A3.1 ST8SIA5 ZC3H12D LPAR4
RIPPLY3 CATSPERH GYG2P1 MTND5P28 IDO2 CLEC1A KRT19P2 ADGRD2 SULT1E1 PSG10P ADAMTS16 AC243945.1 IDNK PNPO PDXDC2P SRP72P2 FUT1 CTD-3018O17.6 CLIC4P1 AC006987.6 C20orf173 RP3-425P12.4 CTD-2006C1.10 AC009022.1 DSC2
DGKI HNRNPA1P49 CTD-2049O17.1 SCLY HMGA1P2 DCAF5 RP11-159H20.3 DASS-23B5.1 NKAP VANGL1 HTATSF1P1 SCML4 MTND5P1 RP11-14I17.1 LHX3 ZNF732 TNFRSF11A ZBP1 UCP3 TSC1 PIAS4 CENPBD1P ACBD7 KRT18P27 MSC
